microRNA set: elastin metabolic process (GO:0051541)
Species: Mus musculus
Database: miEAA, GO Annotations indirect mature

microRNAs (12):
- mmu-miR-101a-3p
- mmu-miR-101b-3p
- mmu-miR-106a-5p
- mmu-miR-107-3p
- mmu-miR-129-5p
- mmu-miR-144-3p
- mmu-miR-17-3p
- mmu-miR-199a-5p
- mmu-miR-20b-5p
- mmu-miR-210-3p
- mmu-miR-31-5p
- mmu-miR-5101
